Organism: Homo sapiens
Source: Harmonizome dataset InterPro Predicted Protein Domain Annotations
Set type: protein domain
Association: protein-protein domain associations by sequence similarity to domain signatures
Measurement: association by computational motif search

Genes (77):
HERC2, ZZEF1, CEP104, MFGE8, CNTNAP5, CNTNAP4, PCSK2, EPHA7, CNTNAP1, EPHB4, PCSK6, ALLC, EPHB2, NGLY1, IFT25, HECTD1, EPHB6, EPHA6, DCBLD2, EPHA2, EPHA1, DDR2, CPXM1, GLB1L, NR2C2AP,
MANBA, GLB1, SSPOP, FBXO6, CNTNAP3, LAMC3, HECTD3, XRCC1, DDR1, EPHA4, PCSK5, NRP1, FURIN, LAMC1, EPHB1, CUL7, EDIL3, FBXO17, GLB1L3, CUL9, ANAPC10, EPHA3, NRP2, FBXO2, PCSK1,
RS1, CNTNAP2, F8, FBXO27, NCCRP1, SUCO, MYCBP2, NDUFAF1, TXNL1, LAMA2, MKLN1, EPHA8, NTN1, GUSB, F5, PITHD1, EPHA10, EPHA5, GLB1L2, FBXO44, AEBP1, PCSK4, EPHB3, BTBD9, DCBLD1,
CPXM2, PCSK7

Set: Galactose-binding domain-like
Link: https://www.ebi.ac.uk/interpro/entry/IPR008979
